Organism: Homo sapiens
Source: Harmonizome dataset GO Biological Process Annotations
Set type: biological process
Association: gene-biological process associations from curated gene annotations
Measurement: association by literature curation

Genes (17):
CLN3 DYNC1I1 FYCO1 HAP1 HTT KIF13A KIF3A KIF3B KIF5B KIFAP3 MAP2K1 NDE1 NDEL1 PAFAH1B1 PRKCZ RAB1A RASGRP1

Gene list: vesicle transport along microtubule
The directed movement of a vesicle along a microtubule, mediated by motor proteins. This process begins with the attachment of a vesicle to a microtubule, and ends when the vesicle reaches its final destination. (Gene Ontology, GO_0047496)
Link: http://amigo.geneontology.org/amigo/term/GO:0047496
